Organism: Homo sapiens
Source: DisGeNET, all sources
Class: Anatomical Abnormality

Score 0.1 to 0.3 (19):
DKC1, NOTCH2, TNFRSF11B, PARN, TERC, TERT, VDR, TNFRSF11A, TINF2, RTEL1, WRAP53, SLC29A3, NOP10, NHP2, TRPV4, PORCN, USB1, CTC1, AMER1

Disease: Rough bone trabeculation
UMLS: C4020958
